Relations of Homo sapiens EIF4EBP3 in curated interaction databases, through Pathway Commons

EIF4EBP3 interacts with AIRE (BioGRID) [PMID 23443559]; AURKB (BioGRID) [PMID 23443559]; BAP1 (BioGRID) [PMID 19615732]; CAND1 (BioGRID) [PMID 21145461]; CDKN1A (BioGRID) [PMID 23443559]; CEP250 (BioGRID) [PMID 23443559]; EIF4E (IntAct/BioGRID/HPRD) [PMID 9593750, 12482586, 15153109, 24722188, 25416956, 32296183 and 1 more]; EIF4E2 (IntAct/BioGRID/HPRD) [PMID 16189514, 33961781]; KLHL18 (BioGRID) [PMID 33961781]; RPA2 (IntAct) [PMID 22684010].